# GO0071285 cellular response to lithium ion

Organism: Mus musculus
Source: miEAA, miRWalk GO mature

microRNAs (16):
- mmu-miR-27a-3p
- mmu-miR-133a-3p
- mmu-miR-301b-3p
- mmu-miR-146a-5p
- mmu-miR-425-5p
- mmu-miR-223-3p
- mmu-miR-181a-5p
- mmu-miR-340-5p
- mmu-miR-30e-5p
- mmu-miR-206-3p
- mmu-miR-503-5p
- mmu-miR-17-5p
- mmu-miR-24-3p
- mmu-miR-124-3p
- mmu-miR-362-5p
- mmu-miR-541-5p
